Organism: Homo sapiens
Source: ChEA3 tissue library, adipose
Content: genes co-expressed with the factor in samples of this tissue

Co-expressed genes (300):
IRX2-DT, MPG, PLPP7, SELENOM, MAP2K2, TMEM250, ZNF581, LTBR, HS6ST1, THAP4, NFKBIL1, NR1H2, JOSD2, HOXC11, MXRA8, SDHAF1, HOXC10, TSR3, FAM50B, BTBD2, TBCB, RPL36, HOXC5, MGMT, MACROD1,
CTU1, TBX1, MZT2B, HSD11B1L, CENPB, B4GALT2, NT5C, IFI27L2, RPL18A, FBXL12, PPP1R37, MBD3, RPL18, MEX3D, RNH1, LMAN2, CPTP, BAD, RPS2P5, METTL27, METTL26, DNLZ, BLOC1S4, PSMG3, KIAA2013,
MMP17, YIPF2, SNAPC2, RCN3, RFNG, NHP2, ELANE, NHLRC4, ZNF524, NME3, CLEC11A, SCAND1, OSBPL5, MRPS24, LRFN4, TNIP2, RABL6, MRPL41, BOLA1, ROMO1, SSR4, NDUFA11, NICOL1, HOMER3, EIF3F,
CAVIN3, VKORC1, CHLSN, RP11-824M15.3, STK11, TAX1BP3, GTPBP6, NAA38, OAZ1, PHETA2, HS1BP3, FAM174C, ZNF668, HOXC9, NAGPA, RHOD, PLEKHJ1, MED26, PCDHGA11, MRPL4, TMEM240, TADA3, FBXW5, POP7, CD99,
SEC13, MCRIP1, AP2S1, BEX3, PRDX4, TRMT61A, C16orf86, COPS9, ZNF787, RPS3AP26, ZNF408, TSSC4, ZNF771, YIF1B, PCDHGB5, EVA1B, GIPC1, METRN, C8orf82, SPON2, DOHH, GNA11, GNB1L, C1orf122, AIP,
COPE, DVL1, TMEM115, MEIS3, MYPOP, SELENOH, MRPS26, AC010468.1, TWF2, KLHL26, MRPS34, THY1, RPUSD1, FIBP, CORO1B, DPP7, CHST7, IRF2BP1, OXLD1, ANTKMT, MRPL28, TMEM187, FBXL15, NOA1, RPS19BP1,
FAM53A, PRELID3A, SLC25A6, TPGS1, TIGD5, RBM42, RABAC1, MAP1S, GALK1, PAOX, PEX10, DIRC1, ABHD16B, CCDC85B, AURKAIP1, PGLS, UBXN6, ALKBH7, CACTIN, UQCR11, DPM3, ZNF768, RPS28, TRAPPC5, PIERCE1,
CTDP1, FAAP20, SNAI2, CAPN1, MRPS12, LIN7B, CBX8, SLC39A4, PIN1, SH3GL1, ECI1, SLC10A3, CCDC74A, POLD4, HIC1, TRIP6, CTB-50L17.10, APRT, TRAF7, UCN, CD320, PTX3, MRM1, SEC61B, SIRT6,
ELOB, EEF2, ENTPD6, TSEN34, YIF1A, RABEP2, CHCHD2, LRP3, HPS6, MRPL57, SLX9, AP5Z1, OLFML3, PDIA5, TPST1, INKA1, SPATC1L, FDX2, CLTA, LRRC47, ARFRP1, CDR2L, MRGPRF, C1orf35, HCFC1R1,
RTL8C, RPS2, CTBP1, HMG20B, SAC3D1, ZNF358, ADCK5, SSBP4, AK5, ZNF579, SPRN, COMMD5, CDC42EP5, SLC39A3, LRRC43, PLEKHF1, AC004967.7, GEMIN7, ETHE1, ASPSCR1, UQCC4, ESPNL, LINC02572, RPS2P7, FAAP100,
TRAPPC6A, GHDC, FLYWCH2, ZNF511, JTB, RPS19, ZFPL1, ZNF837, MRPL43, RPL32P29, CIAO3, ENTR1, GAS2L1, PRSS30P, S100A16, TXNDC17, ZNF628, MXD4, RPS5, POLR2F, ACOX3, MESP2, COMMD1, PRR16, LRRC8E,
TMUB1, VPS37D, AP2A1, FBXW9, CSNK1G2, SSNA1, RP11-613M5.2, ETV2, MAP1LC3A, ATP6V1G2, C1orf56, MRPL23, PYGB, DGCR6L, PIAS4, NENF, MASP1, TMEM121, RER1, PPIC, PCOLCE, SELENOO, UBL7, OSR2, PHPT1

Transcription factor: TWIST2 (twist family bHLH transcription factor 2)
